Set: Liver Male 30-39
Species: Homo sapiens
Database: Enrichr library GTEx Tissues V8 2023
Set type: genes expressed above or below average in a tissue or tissue sample
Resource: https://gtexportal.org/home/

Up-regulated or higher (100):
- A1BG (alpha-1-B glycoprotein)
- A1CF (APOBEC1 complementation factor)
- ABCC6 (ATP binding cassette subfamily C member 6)
- ABCG5 (ATP binding cassette subfamily G member 5)
- ABCG8 (ATP binding cassette subfamily G member 8)
- ACADSB (acyl-CoA dehydrogenase short/branched chain)
- ACSM2A (acyl-CoA synthetase medium chain family member 2A)
- ACSM5 (acyl-CoA synthetase medium chain family member 5)
- ADH1A (alcohol dehydrogenase 1A (class I), alpha polypeptide)
- ADH4 (alcohol dehydrogenase 4 (class II), pi polypeptide)
- ADH6 (alcohol dehydrogenase 6 (class V))
- AGXT (alanine--glyoxylate aminotransferase)
- AHSG (alpha 2-HS glycoprotein)
- AKR1D1 (aldo-keto reductase family 1 member D1)
- ALB (albumin)
- AMBP (alpha-1-microglobulin/bikunin precursor)
- ANGPTL3 (angiopoietin like 3)
- APOA2 (apolipoprotein A2)
- APOC1 (apolipoprotein C1)
- APOC2 (apolipoprotein C2)
- APOC3 (apolipoprotein C3)
- APOC4 (apolipoprotein C4)
- APOM (apolipoprotein M)
- ASGR1 (asialoglycoprotein receptor 1)
- ASGR2 (asialoglycoprotein receptor 2)
- ATF5 (activating transcription factor 5)
- C8A (complement C8 alpha chain)
- C8G (complement C8 gamma chain)
- CA5A (carbonic anhydrase 5A)
- CCL16 (C-C motif chemokine ligand 16)
- CFB (complement factor B)
- CFHR1 (complement factor H related 1)
- CFHR2 (complement factor H related 2)
- CLDN14 (claudin 14)
- CYP1A2 (cytochrome P450 family 1 subfamily A member 2)
- CYP26A1 (cytochrome P450 family 26 subfamily A member 1)
- CYP2E1 (cytochrome P450 family 2 subfamily E member 1)
- CYP4F2 (cytochrome P450 family 4 subfamily F member 2)
- CYP7A1 (cytochrome P450 family 7 subfamily A member 1)
- DCXR (dicarbonyl and L-xylulose reductase)
- DMGDH (dimethylglycine dehydrogenase)
- DNMT3L (DNA methyltransferase 3 like)
- EHHADH (enoyl-CoA hydratase and 3-hydroxyacyl CoA dehydrogenase)
- F12 (coagulation factor XII)
- F13B (coagulation factor XIII B chain)
- F2 (coagulation factor II, thrombin)
- F7 (coagulation factor VII)
- FCAMR (Fc alpha and mu receptor)
- GCGR (glucagon receptor)
- GCKR (glucokinase regulator)
- HAAO (3-hydroxyanthranilate 3,4-dioxygenase)
- HABP2 (hyaluronan binding protein 2)
- HAO1 (hydroxyacid oxidase 1)
- HPD (4-hydroxyphenylpyruvate dioxygenase)
- HRG (histidine rich glycoprotein)
- HSD17B13 (hydroxysteroid 17-beta dehydrogenase 13)
- IGFALS (insulin like growth factor binding protein acid labile subunit)
- INHBE (inhibin subunit beta E)
- ITIH1 (inter-alpha-trypsin inhibitor heavy chain 1)
- ITIH2 (inter-alpha-trypsin inhibitor heavy chain 2)
- KDM8 (lysine demethylase 8 (putative))
- KLKB1 (kallikrein B1)
- KNG1 (kininogen 1)
- LECT2 (leukocyte cell derived chemotaxin 2)
- LIPC (lipase C, hepatic type)
- LRCOL1 (leucine rich colipase like 1)
- MAT1A (methionine adenosyltransferase 1A)
- MBL2 (mannose binding lectin 2)
- NPC1L1 (NPC1 like intracellular cholesterol transporter 1)
- NR0B2 (nuclear receptor subfamily 0 group B member 2)
- NR1I3 (nuclear receptor subfamily 1 group I member 3)
- PKLR (pyruvate kinase L/R)
- PLG (plasminogen)
- PON1 (paraoxonase 1)
- PROC (protein C, inactivator of coagulation factors Va and VIIIa)
- RBP4 (retinol binding protein 4)
- RDH16 (retinol dehydrogenase 16)
- RTP3 (receptor transporter protein 3)
- SERPINA6 (serpin family A member 6)
- SERPIND1 (serpin family D member 1)
- SERPINF2 (serpin family F member 2)
- SLC10A1 (solute carrier family 10 member 1)
- SLC13A5 (solute carrier family 13 member 5)
- SLC17A2 (solute carrier family 17 member 2)
- SLC22A1 (solute carrier family 22 member 1)
- SLC22A7 (solute carrier family 22 member 7)
- SLC25A47 (solute carrier family 25 member 47)
- SLC27A5 (solute carrier family 27 member 5)
- SLC28A1 (solute carrier family 28 member 1)
- SLC2A2 (solute carrier family 2 member 2)
- SLC38A3 (solute carrier family 38 member 3)
- SLCO1B3 (solute carrier organic anion transporter family member 1B3)
- SPP2 (secreted phosphoprotein 2)
- TFR2 (transferrin receptor 2)
- TMPRSS6 (transmembrane serine protease 6)
- TTC36 (tetratricopeptide repeat domain 36)
- UGT2B15 (UDP glucuronosyltransferase family 2 member B15)
- UPB1 (beta-ureidopropionase 1)
- UROC1 (urocanate hydratase 1)
- VTN (vitronectin)
